RPL7
Homo sapiens, Enrichr library BioPlex 2017

Set type: proteins that physically interact with the named protein or belong to its complex
Resource: http://bioplex.hms.harvard.edu/

Genes (34):
BMI1, CBX2, CNBP, DCAF1, DKC1, GZF1, KRR1, MAGEB10, MRPL13, MRPL27, MRPS7, NGRN, NOC4L, NSA2, PHC2, POP1, RALY, RBM19, RPL26, RPL26L1, RPL36AL, RRP12, SRSF12, TSPYL2, UTP23,
ZBTB11, ZBTB24, ZC3H8, ZC3HAV1, ZNF184, ZNF22, ZNF668, ZNF689, ZNF771
